phosphatidylinositol-mediated signaling
Gallus gallus, Gene Ontology annotations

The series of molecular signals in which a cell uses a phosphatidylinositol-mediated signaling to convert a signal into a response. Phosphatidylinositols include phosphatidylinositol (PtdIns) and its phosphorylated derivatives.

Identifier: GO:0048015
Synonyms: phosphatidylinositol-mediated signal transduction; phosphatidylinositol-mediated signalling; phosphoinositide-mediated signaling; phosphoinositide-mediated signalling
Parent terms: is a intracellular signal transduction
Aspect: biological process
Evidence codes: IBA biological aspect of ancestor; IEA electronic annotation

Genes annotated directly: involved in, IBA (9):
PIBPPDD4L, PLCH2, PLCB1, PLCH1, PLCE1, PLCL1, PI4KB, PLCB2, PLCL2

Genes annotated directly: involved in, IEA (4):
- PIK3CA (phosphatidylinositol-4,5-bisphosphate 3-kinase catalytic subunit alpha)
- PIK3CB (phosphatidylinositol-4,5-bisphosphate 3-kinase catalytic subunit beta)
- PIK3CG (phosphatidylinositol-4,5-bisphosphate 3-kinase catalytic subunit gamma)
- PLCG2 (phospholipase C gamma 2)

Genes annotated directly: involved in, IBA; IEA (7):
MTMR14, PIK3C2A, PIK3C2B, PIK3C2G, PIK3CD, PLCG1, PLCG1L
